Organism: Homo sapiens
Source: ChEA3 tissue library, other lower GI
Content: genes co-expressed with the factor in samples of this tissue

Co-expressed genes (300):
TNFRSF1A, VSIR, CEBPB, PIM1, EHD1, BCL3, VASP, TUBB6, FAM20C, IL32, ADGRE5, NINJ1, SPI1, MAPKAPK2, GSDMD, DAPK3, FBLIM1, NSMF, METRNL, NFKB2, ITPKC, ARHGAP45, MSC, PDLIM7, PPP1R12C,
MAPK3, FRMD8, CSK, BCAR1, TSC22D4, CCL2, TYMP, ACOT7, LMNA, GRB2, OAZ1, TNFRSF1B, TNIP1, MYO9B, PMP22, SERPINB6, AP2M1, IRAK1, TPM2, SNX8, RARA, FERMT3, CORO1A, EGLN2, RHOC,
ICAM1, ARPC4, ANXA6, NCF4, NAGA, MEIS3, PPP1R18, ADAMTS4, KLHDC3, PGAM1, TNFRSF6B, C11orf24, CSF1, NDUFS2, TRAF7, PNPLA6, GRK2, NFKBIA, PLIN3, SOCS3, HPCAL1, C11orf96, HPS1, HLA-C, IRF1,
BAX, MAN2B1, RIN3, SIRPA, BRAT1, EEIG1, ALDOC, KCNAB2, MTCH1, GPSM3, ARRB2, SBNO2, MYD88, NECTIN2, RPS6KA4, SRF, PDXP, SLC15A3, SLC39A1, ATG2A, MGAT1, PFN1, STX4, CD14, PBXIP1,
THEMIS2, MED15, TRIM47, TIPE2, ARID5A, TMEM250, PLEC, OGFR, TIMP1, EFHD2, ZER1, PGD, SLC25A25, PHC2, ATF4, PXDC1, SHC1, OTUD5, SLC43A3, LSP1, RAB5C, TUBB2A, CBX6, TCIRG1, MAP7D1,
COTL1, TAX1BP3, PLAU, SHFL, HCK, ALDOA, STOM, IL10RB, AVPI1, DUSP1, CLIC1, PTGES, C1QA, SIPA1, NCLN, ACTR1A, DUSP5, EIF4A3, SH3GL1, IL4R, MYL6, USP20, RASL11A, TAGLN2, CSNK1G2,
RAC2, PLEKHO1, SPSB1, C2, TAGLN, HELZ2, MGP, DNPEP, CDIPT, TMBIM1, RCN3, RGMA, RIC8A, CLTB, PHETA1, PLEKHO2, NELFB, RAB35, ZBTB17, PDPN, SIDT2, MCAM, CHRDL2, UBXN6, IFNGR2,
CDIP1, FBXW5, IL17RC, ABCD1, COLGALT1, HLA-B, LIMS2, IKBKE, NAB2, RIPOR3, IKBKG, LGALS3, LRRC14, RASA4, DGKZ, PLAUR, ITGA5, NDUFV1, ABTB1, TNXB, CHI3L2, TMEM120A, TMEM259, ACTR1B, ERF,
TAPBP, SDF4, NECAP2, PSMD2, SRPX, AP5Z1, PSMB10, LTB, NR1H3, TOLLIP, CD300LF, C11orf68, CYBC1, PUF60, RAPGEF1, JAK3, AOC3, CHMP1A, C1QTNF1, PKN1, DNTTIP1, ARHGDIA, MOB3C, RBCK1, CCND3,
KLHL25, GUK1, GRAMD1A, SECTM1, PDLIM2, BAK1, LGALS3BP, TBC1D13, TAFAZZIN, BRSK1, STMN3, QARS, PPP1R15A, TRIR, KARS1, SERPINE1, GRINA, NECAB3, SMTN, IQSEC1, COQ8A, TICAM1, HLA-A, CEBPD, ITPKB,
NCF1C, DVL1, PLCD1, AEBP1, MAFK, CXCL1, SLC6A8, DUSP3, AP2A1, SBF1, DCTN2, ZYX, MYC, CRAT, RHOG, SHKBP1, UQCRC1, JUNB, TGFB1I1, ARHGAP4, RGS19, KDM6B, PLCB2, RASSF1, LAPTM5,
ITGB2, GLIPR2, NFKB1, SEPTIN9, GTPBP1, SAT2, LYN, THBS1, ETHE1, PSD, VEGFB, PKD1, PDLIM1, TKT, AAR2, JDP2, TP53I13, SHISA5, ZNF358, STK40, S100A6, HLA-DPB1, ELL, KIR3DL3, MYO1G

Transcription factor: RELB (RELB proto-oncogene, NF-kB subunit)
